PMC3435504-msb201237-s2.xls-Supp Table 4c-WT1 WT1
Homo sapiens, Enrichr library Rummagene transcription factors

Study: PMC3435504
Set type: gene sets mined from supplementary tables of open-access papers
Resource: https://rummagene.com/

Genes (568):
AACS, AAK1, ABCB9, ABHD14A, ABR, ABTB2, ACACA, ACOT7, ACTR3B, ADAM11, ADGRB2, ADGRB3, ADRA2A, AGAP1, AGPAT4, AHDC1, ALDOA, ALDOC, AMOT, AMOTL2, AMPD2, ANAPC13, ANK2, ANKMY2, ANKRD12,
ANKRD28, ANKRD46, ANKS1B, ANTKMT, ANXA6, AP3B2, AP3M2, APLP1, ARF3, ARFGAP2, ARHGEF17, ARHGEF3, ARHGEF9, ARNT2, ARPC5L, ARPP19, ASIC1, ASPHD1, ASTN2, ATG13, ATP1A3, ATP2A2, ATP6V0A1, ATP6V0E2, ATP6V1A,
ATP8A1, ATP8B3, ATP9A, ATXN2, ATXN2L, AVPI1, B3GAT1, BAG1, BAIAP2, BASP1, BCL11A, BCR, BDNF, BEGAIN, BIRC8, BLCAP, BRD3, BSCL2, BUB1B-PAK6, C2CD2L, CA11, CACNB3, CADPS2, CALM1, CALM3,
CAMK1D, CAMK2B, CAMK2G, CAMK2N1, CAMK4, CAMSAP2, CAP2, CASKIN2, CBX2, CBX4, CBX6, CCDC92, CCNA1, CCP110, CDC42BPB, CDK5, CDK5R1, CDK5R2, CELSR3, CEND1, CEP170B, CEP68, CEP72, CHD3, CHERP,
CHRD, CHST1, CHST15, CIRBP, CIZ1, CKB, CLIP3, CLSTN1, CLSTN3, CLTB, CMAS, CNTNAP1, COL9A2, COX11, COX6A1, CPEB1, CPNE7, CRIP2, CRLF1, CRTC1, CRYM, CRYZL1, CSNK1G2, CTIF, CTNNBIP1,
CUL3, CUX1, CXADR, CYP26B1, CYP46A1, DBP, DCAF11, DCTN1, DCUN1D2, DDAH1, DDHD2, DDN, DENND4B, DENND5B, DHCR24, DNAJB2, DNM1, DOCK3, DPF1, DUSP8, DVL1, DVL1P1, DZIP1, EEF1A2, EFNA5,
EFNB3, EGR3, EIF4ENIF1, ENO2, ENSA, ENTPD6, EPS15, ETS2, EXOC3, EZH1, FA2H, FABP3, FABP6, FAM131A, FAM162A, FAM171A1, FAM20B, FAM216A, FARP1, FASN, FBXO24, FBXO34, FGF12, FGFR3, FKBP4,
FLRT2, FN3KRP, FOXJ2, FRS3, FSCN1, GABARAPL1, GABARAPL3, GAD1, GADD45G, GDE1, GET1, GFOD1, GGA1, GIT1, GMEB2, GNAI1, GNAQ, GNAS, GNAZ, GNB5, GNG3, GOT1, GPER1, GPI, GPR137,
GPR162, GRIN2A, GSE1, HABP4, HCFC1R1, HDAC4, HDAC5, HDGFL3, HECW1, HIP1R, HIPK2, HIVEP1, HIVEP2, HLF, HNRNPD, HOMER1, HPCA, HR, HSP90AB1, HSP90AB3P, IBA57, ICA1, ICAM5, IGF2, IKBKG,
IL11, ILF3, INKA2, INPP5F, IQSEC1, IRF2BP1, ITPKA, JAG2, KAT6B, KCNJ4, KCNMA1, KCTD13, KCTD2, KIAA0232, KIAA1549L, KIF26B, KIF5A, KIF5C, KLC2, KLHDC3, KLHL26, LARGE1, LDB1, LDOC1, LFNG,
LHX1, LHX2, LHX6, LIG4, LPCAT4, LPIN1, LRFN3, LRFN4, LRP8, LRRC8B, LSM14B, LSS, MACIR, MAD2L1BP, MADD, MAP1B, MAP2, MAP3K10, MAP3K9, MAP6D1, MAPK3, MAPK6, MAPK8IP2, MAPRE3, MAPT,
MARF1, MARK4, MATR3, MBOAT2, MDH2, MEF2C, MFSD6, MICAL2, MICU1, MISP, MLLT11, MLLT3, MLST8, MMD, MMS19, MOAP1, MPP2, MPP3, MRTFB, MSANTD3-TMEFF1, MSRB2, MTCH1, MTPAP, MTSS2, MXI1,
MYCBP2, MYH10, MYL10, MYO10, NACAD, NACC2, NALF1, NAPA, NCDN, NCOA2, NCOR2, NDRG3, NECAB2, NECAB3, NEFH, NFATC1, NISCH, NLGN3, NPDC1, NPTX1, NR1D1, NR1D2, NR2C2, NR2F1, NR2F6,
NR3C2, NR4A1, NR4A2, NR6A1, NRGN, NRN1, NRSN2, NT5DC3, NUAK1, NUCKS1, NXPH3, OAT, OGFR, OLFM1, OPTN, OXR1, P2RX5, P4HTM, PAFAH1B3, PAIP2B, PAK1, PAK6, PALM, PANK4, PBX1,
PCDH9, PCNT, PDE2A, PDE4A, PDP1, PDS5B, PEA15, PGAM1, PGAM4, PI4KA, PIN1, PIP4K2B, PIP4K2C, PIP5K1C, PITPNM1, PITRM1, PJA2, PKNOX1, PKP4, PLCB4, PLD3, PLEKHH3, PLPP2, PLPPR2, PLXNA2,
PLXNB1, PNPLA6, PODXL2, POLR2A, POLR3K, POP7, PPFIA3, PPM1H, PPP1R13B, PPP1R26, PPP1R3D, PPP1R9A, PRDM2, PRKAG2, PRKAR1B, PRKAR2B, PRKCD, PRKCE, PRR7, PSAT1, PTGDS, PTK2B, PTK6, PTPN3, PTPN4,
PTPRN, R3HDM1, RAB11FIP5, RAB15, RAB26, RAB3A, RAB3IL1, RAB40A, RAB40AL, RAB40B, RAB40C, RAB4B, RAB6B, RABAC1, RABGAP1L, RALGDS, RARG, RASL11B, RBFOX2, REPS2, RETREG2, RGS20, RGS4, RGS7, RHBDL2,
RHEB, RHOBTB2, RNF44, RPH3A, RPL5, RPS6KA2, RPS6KC1, RREB1, RTN1, RTN2, RTN3, RUBCN, RUNDC3A, RUSC1, RXRA, S100A1, SCG5, SCN1B, SDR39U1, SEC14L5, SEH1L, SELENBP1, SEMA4A, SETD1A, SEZ6L2,
SGSM2, SHANK1, SHC2, SHTN1, SIAH1, SIRPA, SIRT3, SLC12A5, SLC16A2, SLC17A7, SLC1A4, SLC25A12, SLC25A22, SLC25A23, SLC2A8, SLC30A3, SLC7A8, SLC8A2, SLC9A6, SLIT3, SLITRK5, SMAD7, SMARCA2, SMARCD3, SMPD3,
SNRNP25, SNX27, SOCS5, SPAG9, SPATA20, SPATA2L, SPG7, SPIN1, SPTBN1, SPTBN4, SRPK2, SS18L1, SSTR2, SSX2IP, STAU2, STK39, STMN3, STRN4, STXBP1, SULT1A1, SULT1A2, SULT1A3, SULT1A4, SYNGR3, SYT11,
SYT17, TBC1D17, TBCC, TBCD, TCEA2, TCF25, TEF, TERF2IP, TESK1, TESK2, TFAP4, TFPT, TJP2, TLE5, TM2D3, TMCC2, TMEFF1, TMEM268, TMEM59L, TMEM74B, TNK2, TNNT1, TNS2, TOLLIP, TOX,
TPM3, TRAPPC9, TRIM3, TRIM32, TRIM37, TRIM62, TSC1, TSC22D1, TSPYL2, TUBA4A, TUBB3, TUBB4B, TUBG2, TYRO3, U2AF2, UBE2I, ULK1, UNC13A, UNKL, UPF2, USP5, VAMP1, VAMP2, VPS13A, WAC,
WASF1, WASF3, WIZ, WNK1, WNT10B, XIAP, YARS1, YPEL5, YWHAH, ZBTB7A, ZMYM3, ZNF365, ZNF384, ZNF444, ZNF580, ZNF787, ZNF804A, ZNF821
